GO term: mitotic G2/M transition checkpoint
Species: Gallus gallus
Database: Gene Ontology annotations
Description: A cell cycle checkpoint that detects and negatively regulates progression from G2 to M phase as part of a mitotic cell cycle.
Identifier: GO:0044818
Parent terms: is a mitotic cell cycle checkpoint signaling; is a negative regulation of G2/M transition of mitotic cell cycle
Child terms with annotated genes: mitotic G2 DNA damage checkpoint signaling (27); mitotic DNA replication checkpoint signaling (7)
Aspect: biological process
Evidence codes: IBA biological aspect of ancestor; IEA electronic annotation; ISS sequence or structural similarity

Genes annotated directly (8):
- ATR (ATR serine/threonine kinase): involved in, IEA
- BRCA1 (BRCA1 DNA repair associated): involved in, IBA
- CDK5RAP3 (CDK5 regulatory subunit associated protein 3): involved in, IEA
- CHFR (checkpoint with forkhead and ring finger domains): involved in, IBA; IEA
- INTS3 (integrator complex subunit 3): involved in, IEA
- NABP1 (nucleic acid binding protein 1): involved in, IBA; IEA
- NABP2 (nucleic acid binding protein 2): involved in, IBA; IEA
- PABIR1 (PABIR family member 3): involved in, ISS

Further genes annotated to more specific terms (28):
FZR1 CDK1 TOPBP1 DONSON PMS2 TAOK1 GLTSCR2 MRE11 UIMC1 RAD17 PLK1 BRE HUS1 TICRR MBTPS1 RINT1 BLM MSH6 CHEK1 DTL MRNIP CLSPN BRCC3 TAOK3 ABRAXAS1
ZNF830 ATM NBN
